embryonic/larval dorsal tracheal branch 1
Drosophila melanogaster, FlyBase phenotype annotations (phenotypic class, or the anatomical structure affected)

Any embryonic/larval dorsal tracheal branch (FBbt:00000265) that is part of some tracheal metamere 1 (FBbt:00005026).

Identifier: FBbt:00000266
Synonyms: anterior anastomosis; DB1; great dorsal commissure; tracheal anterior dorsal commissure
Parent terms: is a embryonic/larval dorsal tracheal branch; is a larval tracheal branch of Tr1

Genes whose perturbation gives this phenotype (4):
- esg (escargot): esg<35Ce-3> PMID:8951068; esg<G66> PMID:8951068; esg<35Ce-1> PMID:8951068
- Sec5 (Secretory 5): Sec5<E10> PMID:18083504
- sty (sprouty): sty<Δ5> (cell non-autonomous, somatic clone) PMID:9458049
- tkv (thickveins): tkv<8> (embryonic stage) PMID:7720555
